GO term: negative regulation of long-chain fatty acid import across plasma membrane
Species: Gallus gallus
Database: Gene Ontology annotations
Description: Any process that decreases the rate, frequency or extent of plasma membrane long-chain fatty acid transport. Plasma membrane long-chain fatty acid transport is the directed movement of long-chain fatty acids across the plasma membrane.
Identifier: GO:0010748
Synonyms: negative regulation of plasma membrane long-chain fatty acid transport
Parent terms: is a regulation of long-chain fatty acid import across plasma membrane; is a negative regulation of transmembrane transport; is a negative regulation of long-chain fatty acid import into cell
Regulates: negatively regulates long-chain fatty acid import across plasma membrane
Aspect: biological process
Evidence codes: IEA electronic annotation

Genes annotated directly (3):
- LOC101750560 (uncharacterized LOC101750560): involved in, IEA
- A0A8V0YJ50: involved in, IEA
- THBS1 (thrombospondin 1): involved in, IEA
